Gene set: AGAP3
Species: Homo sapiens
Database: Harmonizome dataset Pathway Commons Protein-Protein Interactions
Description: ArfGAP with GTPase domain, ankyrin repeat and PH domain 3.  (NCBI Entrez Gene Database, 116988)
Link: http://www.ncbi.nlm.nih.gov/gene/116988
Set type: interacting protein
Association: protein-protein associations from low-throughput or high-throughput protein-protein interaction data
Measurement: association by data aggregation

Genes (139):
- PLEKHA7 (pleckstrin homology domain containing A7)
- IRS2 (insulin receptor substrate 2)
- SACK1B (scaffolding CK1 anchoring protein B)
- GARRE1 (granule associated Rac and RHOG effector 1)
- SIPA1L3 (signal induced proliferation associated 1 like 3)
- NELFA (negative elongation factor complex member A)
- IRS4 (insulin receptor substrate 4)
- NADK (NAD kinase)
- EPB41L3 (erythrocyte membrane protein band 4.1 like 3)
- BAIAP2 (BAR/IMD domain containing adaptor protein 2)
- EDC3 (enhancer of mRNA decapping 3)
- R3HDM1 (R3H domain containing 1)
- SH3RF1 (SH3 domain containing ring finger 1)
- RALGPS2 (Ral GEF with PH domain and SH3 binding motif 2)
- PARP8 (poly(ADP-ribose) polymerase family member 8)
- TBC1D22A (TBC1 domain family member 22A)
- DENND4C (DENN domain containing 4C)
- ARAF (A-Raf proto-oncogene, serine/threonine kinase)
- HDAC4 (histone deacetylase 4)
- VIPAS39 (VPS33B interacting protein, apical-basolateral polarity regulator, spe-39 homolog)
- GIGYF2 (GRB10 interacting GYF protein 2)
- SORBS2 (sorbin and SH3 domain containing 2)
- SHKBP1 (SH3KBP1 binding protein 1)
- NF1 (neurofibromin 1)
- BRAF (B-Raf proto-oncogene, serine/threonine kinase)
- PKP2 (plakophilin 2)
- CBL (Cbl proto-oncogene)
- GIGYF1 (GRB10 interacting GYF protein 1)
- RASAL2 (RAS protein activator like 2)
- LUZP1 (leucine zipper protein 1)
- LMO7 (LIM domain 7)
- PTPN13 (protein tyrosine phosphatase non-receptor type 13)
- MARK2 (microtubule affinity regulating kinase 2)
- DENND4A (DENN domain containing 4A)
- CRTC2 (CREB regulated transcription coactivator 2)
- YWHAB (tyrosine 3-monooxygenase/tryptophan 5-monooxygenase activation protein beta)
- KIAA0930 (KIAA0930)
- CDK17 (cyclin dependent kinase 17)
- ZFP36L2 (ZFP36 like 2 zinc finger CCCH-type)
- TRIM32 (tripartite motif containing 32)
- RAB11FIP1 (RAB11 family interacting protein 1)
- CLASP1 (cytoplasmic linker associated protein 1)
- PLEKHA5 (pleckstrin homology domain containing A5)
- MAP3K2 (mitogen-activated protein kinase kinase kinase 2)
- DENND1A (DENN domain containing 1A)
- MARK3 (microtubule affinity regulating kinase 3)
- RAB11FIP2 (RAB11 family interacting protein 2)
- TBC1D1 (TBC1 domain family member 1)
- VPS33B (VPS33B late endosome and lysosome associated)
- SH3RF3 (SH3 domain containing ring finger 3)
- RAF1 (Raf-1 proto-oncogene, serine/threonine kinase)
- DOCK11 (dedicator of cytokinesis 11)
- SAMD4A (sterile alpha motif domain containing 4A)
- CEP170 (centrosomal protein 170)
- BAD (BCL2 associated agonist of cell death)
- CRTC3 (CREB regulated transcription coactivator 3)
- CDK18 (cyclin dependent kinase 18)
- FOXO3 (forkhead box O3)
- UBC (ubiquitin C)
- ZCCHC8 (zinc finger CCHC-type containing 8)
- SORBS1 (sorbin and SH3 domain containing 1)
- USP8 (ubiquitin specific peptidase 8)
- HDAC5 (histone deacetylase 5)
- NCKIPSD (NCK interacting protein with SH3 domain)
- LIMA1 (LIM domain and actin binding 1)
- YWHAH (tyrosine 3-monooxygenase/tryptophan 5-monooxygenase activation protein eta)
- TBC1D22B (TBC1 domain family member 22B)
- NCKAP1 (NCK associated protein 1)
- BLTP3B (bridge-like lipid transfer protein family member 3B)
- DDX6 (DEAD-box helicase 6)
- USP54 (ubiquitin specific peptidase 54)
- CDC25C (cell division cycle 25C)
- STAM (signal transducing adaptor molecule)
- KIAA1671 (KIAA1671)
- PPFIA1 (PPFI scaffold protein A1)
- REEP4 (receptor accessory protein 4)
- MAP2K2 (mitogen-activated protein kinase kinase 2)
- CDC42EP1 (CDC42 effector protein 1)
- PIK3C2A (phosphatidylinositol-4-phosphate 3-kinase catalytic subunit type 2 alpha)
- HDAC7 (histone deacetylase 7)
- TANC2 (tetratricopeptide repeat, ankyrin repeat and coiled-coil containing 2)
- YWHAE (tyrosine 3-monooxygenase/tryptophan 5-monooxygenase activation protein epsilon)
- YWHAQ (tyrosine 3-monooxygenase/tryptophan 5-monooxygenase activation protein theta)
- SHROOM3 (shroom family member 3)
- LARP1 (La ribonucleoprotein 1, translational regulator)
- KLC2 (kinesin light chain 2)
- TSC2 (TSC complex subunit 2)
- TBC1D4 (TBC1 domain family member 4)
- PPM1H (protein phosphatase, Mg2+/Mn2+ dependent 1H)
- PTPN14 (protein tyrosine phosphatase non-receptor type 14)
- MTMR12 (myotubularin related protein 12)
- PAK4 (p21 (RAC1) activated kinase 4)
- PFKFB2 (6-phosphofructo-2-kinase/fructose-2,6-biphosphatase 2)
- PPFIBP1 (PPFIB scaffold protein 1)
- GRIP1 (glutamate receptor interacting protein 1)
- KSR1 (kinase suppressor of ras 1)
- R3HDM2 (R3H domain containing 2)
- SAMD4B (sterile alpha motif domain containing 4B)
- MAST2 (microtubule associated serine/threonine kinase 2)
- TP53BP2 (tumor protein p53 binding protein 2)
- MAP2K1 (mitogen-activated protein kinase kinase 1)
- KLC4 (kinesin light chain 4)
- TBC1D5 (TBC1 domain family member 5)
- PUM1 (pumilio RNA binding family member 1)
- RAPGEF6 (Rap guanine nucleotide exchange factor 6)
- SH3PXD2A (SH3 and PX domains 2A)
- WNK1 (WNK lysine deficient protein kinase 1)
- CYFIP2 (cytoplasmic FMR1 interacting protein 2)
- EXO1 (exonuclease 1)
- CLASP2 (cytoplasmic linker associated protein 2)
- NAV1 (neuron navigator 1)
- YWHAG (tyrosine 3-monooxygenase/tryptophan 5-monooxygenase activation protein gamma)
- MARK1 (microtubule affinity regulating kinase 1)
- GAPVD1 (GTPase activating protein and VPS9 domains 1)
- PHLDB2 (pleckstrin homology like domain family B member 2)
- KIF1C (kinesin family member 1C)
- ARHGEF2 (Rho/Rac guanine nucleotide exchange factor 2)
- STK3 (serine/threonine kinase 3)
- PI4KB (phosphatidylinositol 4-kinase beta)
- CDK16 (cyclin dependent kinase 16)
- CEP170B (centrosomal protein 170B)
- TPD52L1 (TPD52 like 1)
- ABLIM1 (actin binding LIM protein 1)
- CYLD (CYLD lysine 63 deubiquitinase)
- CAMKK1 (calcium/calmodulin dependent protein kinase kinase 1)
- PPP2R5D (protein phosphatase 2 regulatory subunit B'delta)
- MTREX (Mtr4 exosome RNA helicase)
- HGS (hepatocyte growth factor-regulated tyrosine kinase substrate)
- NELFB (negative elongation factor complex member B)
- DMTN (dematin actin binding protein)
- RICTOR (RPTOR independent companion of MTOR complex 2)
- RTKN (rhotekin)
- YWHAZ (tyrosine 3-monooxygenase/tryptophan 5-monooxygenase activation protein zeta)
- CCDC6 (coiled-coil domain containing 6)
- SRGAP2 (SLIT-ROBO Rho GTPase activating protein 2)
- KIF1B (kinesin family member 1B)
- TTC28 (tetratricopeptide repeat domain 28)
- AMPD2 (adenosine monophosphate deaminase 2)
- EIF4E2 (eukaryotic translation initiation factor 4E family member 2)
